Organism: Mus musculus
Source: RegNetwork

Targets (452):
Snca, Traip, Mir1895, Mir5124a, Vstm2l, 4930509K18Rik, mmu-miR-1941-5p, A130010J15Rik, Lgals6, Unc45a, Mir217, Mir882, Zfr, Slc6a19, mmu-miR-1943-3p, Slc25a31, Ehf, Mir1904, Mir5118, mmu-miR-3075-3p, Hpse2, Plekhg6, Tekt5, mmu-miR-3471, Jun,
Gm10549, Mir6406, Sp9, Evc, mmu-miR-145a-5p, Mir6342, Atp5pd, Ctnnd1, Clrn3, Oaz1-ps, Pknox2, mmu-miR-3085-3p, mmu-miR-3572-5p, Ankrd40, Nnat, Bpifb4, Ppa1, Gata5, Cenpl, Pklr, St3gal6, mmu-miR-295-5p, Mir5112, Nhlh1, Matn1,
Tbx4, Gpr174, Aif1l, Mtx2, Etv2, Klf1, mmu-miR-206-3p, Dbpht2, mmu-miR-5625-3p, Dnajc9, mmu-miR-216b-3p, mmu-miR-3572-3p, mmu-miR-325-5p, Bmp6, mmu-miR-1843a-5p, Hoxa5, mmu-miR-133b-3p, Kcnk3, Dlat, Zic4, Slc32a1, mmu-miR-212-3p, mmu-miR-452-3p, mmu-miR-340-5p, mmu-miR-345-5p,
Lrrc2, Cd226, Sirt6, Dusp2, mmu-miR-3058-3p, Ttc36, E130304I02Rik, mmu-miR-1843a-3p, mmu-miR-187-3p, Prelid1, mmu-miR-129-5p, Inha, Mir6404, Acin1, Snord66, En1, Gdpd3, Snrnp200, Trim66, mmu-miR-3075-5p, mmu-miR-143-3p, mmu-miR-1982.2-3p, Tek, Kif21a, Arhgap28,
Mir1932, Ets1, mmu-miR-431-3p, Oaz1, Mir6376, Hoxb6, Itga3, mmu-miR-6418-5p, Macroh2a3, Spta1, Rab1b, Gm15417, 1700113H08Rik, Chga, mmu-miR-22-5p, Col9a2, Mir6375, Scp2d1, Mir6338, Lypla2, mmu-miR-325-3p, Usp15, Or51a7, Rpl8, mmu-miR-875-3p,
Trp53, mmu-miR-760-3p, mmu-miR-181c-3p, Apoc1, Psmc6, mmu-miR-1b-3p, 4930487H11Rik, Pabir1, Mir466j, Krt73, mmu-miR-187-5p, Crip1, Mageb3, Hlf, Dtd2, Eif2ak4, Mir5101, Gadd45a, Or13e8, Mir1898, mmu-miR-760-5p, Sh2b3, Pced1b, mmu-miR-291b-5p, Spry2,
Cdk6, mmu-miR-294-3p, mmu-miR-433-5p, Hey1, Gmppa, Dusp1, Diablo, Aldh18a1, Vps18, Tmem209, mmu-miR-295-3p, Ccnd1, Mir6358, Farp2, Mir6409, mmu-miR-1941-3p, mmu-miR-6418-3p, Trappc4, Foxp2, Ntrk3, Fmnl3, Nfatc1, Bco2, Mir195b, Ing4,
Mir1969, Speg, Vcam1, mmu-miR-3090-5p, Rfesd, mmu-miR-338-3p, Zfp219, Runx1, Gnl2, Asap1, mmu-miR-615-5p, Gm5464, Lmo2, Or10j27, Hoxc8, Nrep, Abcg5, mmu-miR-124-3p, Pum2, Ddx5, Smim45, Lyzl4, Triml1, Gata3un, mmu-miR-670-3p,
Plekha6, Pou3f4, mmu-miR-217-3p, Masp1, Lmo3, mmu-miR-365-3p, Slc14a2, Mir1956, mmu-miR-299b-3p, Adcy6, Gata6, Mir1982, Mir599, mmu-miR-155-3p, Rhd, Mogat2, mmu-miR-344d-3p, mmu-miR-145a-3p, mmu-miR-433-3p, Gdap2, Hoxa11os, Chst11, Dspp, mmu-miR-338-5p, Pitx2,
Dolk, Sox2, Gata3, mmu-miR-3058-5p, Chst4, Gad1, Ddit4l, Tal1, Igsf1, Dmrtc2, Megf8, Adam10, mmu-miR-32-5p, 8430422H06Rik, Lrp2, mmu-miR-30c-5p, Sorbs3, mmu-miR-615-3p, Gm13293, mmu-miR-670-5p, Med1, Mir6381, Krtap6-2, Ank2, Cnppd1,
mmu-miR-216b-5p, 3110099E03Rik, Smo, mmu-miR-293-3p, Id2, Mlh1, mmu-miR-1186a, Pigv, 4930433B08Rik, mmu-miR-299b-5p, Baz2b, 1700123O12Rik, mmu-miR-1b-5p, Cebpa, Gata1, Slc26a7, Rps26, Map1lc3a, mmu-miR-3070b-5p, Myf5, mmu-miR-133b-5p, Dnmt3a, Mir3970, mmu-miR-155-5p, Mir6352,
Zfp46, Dbt, mmu-miR-345-3p, Arhgef10l, mmu-let-7b-3p, mmu-miR-148a-5p, Mir5104, Pcdhac2, Pggt1b, mmu-miR-293-5p, Mir1195, mmu-miR-340-3p, Fermt2, Sfpq, mmu-miR-452-5p, Mir28b, Runx1t1, Mrpl10, Zbtb16, Sec13, Ccl27a, mmu-miR-217-5p, mmu-miR-365-2-5p, Hspa9, Gm1968,
Mir694, mmu-miR-181d-5p, mmu-miR-1982.1-3p, Dpy19l1, mmu-miR-3085-5p, Eif4ebp3, Cxcr3, mmu-miR-151-3p, Zdhhc17, Tmem14c, Rnf122, Prrt1, Gm6213, Tmem25, Zfp740, Krt71, Or4d10, Rps6ka6, mmu-miR-3070a-5p, Ccng2, AA465934, mmu-miR-224-3p, Mir704, Ddx17, Chchd7,
mmu-miR-224-5p, Csf2, Oxct1, mmu-miR-132-3p, Hoxa6, Mir327, Hdac7, mmu-miR-431-5p, Epo, mmu-miR-1943-5p, Slc6a9, Apmap, mmu-miR-181c-5p, Tcp11l2, Ace2, Fcgr2b, Vamp3, Fbxl20, Klhl14, Nog, Adgrl4, Lgi1, Or8d4, Mcc, C130083M11Rik,
Alg9, Slc25a11, Brms1l, Rbm41, mmu-miR-132-5p, Rims3, Lcat, Nadk, 4930511M06Rik, mmu-miR-344d-3-5p, Sp6, mmu-miR-291b-3p, Hotair, Rgs7bp, Unc13d, Mir6353, Prok1, Tamalin, Mir6239, mmu-miR-294-5p, Zfp282, Khk, Zfpm1, Ppp1r12b, Apip,
Mir1190, Etv1, Mir1962, mmu-miR-3070b-3p, Kat6b, G530011O06Rik, Fos, Ints14, 4833428L15Rik, Sdhb, Lama4, mmu-miR-148a-3p, mmu-miR-3090-3p, mmu-miR-30c-1-3p, Ankrd1, mmu-miR-151-5p, mmu-miR-3078-3p, Tma7, Trim15, mmu-miR-32-3p, Myrfl, mmu-let-7b-5p, mmu-miR-212-5p, Tomt, mmu-miR-1982-5p,
Celf4, Mir1941, Cela2a, Mir6414, mmu-miR-5625-5p, Srrd, Coa8, Atp6v1g2, Slc25a2, Uchl3, Gm17751, mmu-miR-143-5p, Zfpm2, Mir3971, 4930592I03Rik, Nos3, Smad5, Prss22, Fate1, D130009I18Rik, Pou2af1, mmu-miR-206-5p, Trp63, Trappc6b, Lims1,
Fam110d, mmu-miR-3070a-3p, Lamb1, Eif4a1, Osgin1, Dsg4, 1700027I24Rik, Lmcd1, B4galt4, Lgals4, mmu-miR-129-1-3p, mmu-miR-3078-5p, Fan1, Ssu2, mmu-miR-22-3p, Mir1902, Rarb, Eda, mmu-miR-181d-3p, mmu-miR-124-5p, Marveld1, Sptssb, Prickle2, Astl, Dlg2,
Map4k5, Ech1

Regulator: Gata2 (GATA binding protein 2)
